# GO0003956 nad p posi protein arginine adp ribosyltransferase activity

Organism: Homo sapiens
Source: miEAA, miRWalk GO mature

microRNAs (8):
- hsa-miR-192-5p
- hsa-miR-335-5p
- hsa-miR-122-5p
- hsa-miR-215-5p
- hsa-miR-744-5p
- hsa-miR-193b-3p
- hsa-miR-124-3p
- hsa-miR-590-3p
